# BL2041 (XRN2)

Organism: Homo sapiens
Source: Harmonizome dataset NURSA Protein Complexes
Set type: protein complex
Association: protein-protein complex associations by identification of protein in complex recovered using IP-MS
Measurement: protein complex by immuno-precipitation followed by mass spectrometry

Genes (126):
- PRPF19 (pre-mRNA processing factor 19)
- VIM (vimentin)
- HNRNPH1 (heterogeneous nuclear ribonucleoprotein H1)
- RPL14 (ribosomal protein L14)
- MTREX (Mtr4 exosome RNA helicase)
- RPL11 (ribosomal protein L11)
- CLCF1 (cardiotrophin like cytokine factor 1)
- FEN1 (flap structure-specific endonuclease 1)
- HSPB1 (heat shock protein family B (small) member 1)
- H2BC13 (H2B clustered histone 13)
- SAMD9 (sterile alpha motif domain containing 9)
- RPL31 (ribosomal protein L31)
- CAPRIN1 (cell cycle associated protein 1)
- SHROOM3 (shroom family member 3)
- RUVBL2 (RuvB like AAA ATPase 2)
- HSPA5 (heat shock protein family A (Hsp70) member 5)
- TOP2A (DNA topoisomerase II alpha)
- RPL23A (ribosomal protein L23a)
- TUBA1C (tubulin alpha 1c)
- CPSF4 (cleavage and polyadenylation specific factor 4)
- RPS4X (ribosomal protein S4 X-linked)
- TUBA4A (tubulin alpha 4a)
- NDRG1 (N-myc downstream regulated 1)
- RPS13 (ribosomal protein S13)
- AKNA (AT-hook transcription factor)
- CSTF2 (cleavage stimulation factor subunit 2)
- RPL17 (ribosomal protein L17)
- GTF2I (general transcription factor IIi)
- ERH (ERH mRNA splicing and mitosis factor)
- NUCLEOLIN (nucleolin multifunctional protein)
- INPPL1 (inositol polyphosphate phosphatase like 1)
- TUBB (tubulin beta class I)
- DDB1 (damage specific DNA binding protein 1)
- EXOSC9 (exosome component 9)
- KPNA6 (karyopherin subunit alpha 6)
- RFC5 (replication factor C subunit 5)
- HNRNPU (heterogeneous nuclear ribonucleoprotein U)
- TOP2B (DNA topoisomerase II beta)
- NUMA1 (nuclear mitotic apparatus protein 1)
- H2AZ2 (H2A.Z variant histone 2)
- XTBD1 (XRN2 binding domain containing 1)
- RPL7A (ribosomal protein L7a)
- RPLP2 (ribosomal protein lateral stalk subunit P2)
- RPL27 (ribosomal protein L27)
- HSPA1A (heat shock protein family A (Hsp70) member 1A)
- RPL3 (ribosomal protein L3)
- RPL13 (ribosomal protein L13)
- PCF11 (PCF11 cleavage and polyadenylation factor subunit)
- TRMT1 (tRNA methyltransferase 1)
- PCMT1 (protein-L-isoaspartate (D-aspartate) O-methyltransferase)
- HNRNPUL1 (heterogeneous nuclear ribonucleoprotein U like 1)
- DLST (dihydrolipoamide S-succinyltransferase)
- RPS14 (ribosomal protein S14)
- RUVBL1 (RuvB like AAA ATPase 1)
- DDX21 (DExD-box helicase 21)
- RPL8 (ribosomal protein L8)
- EEF1A1 (eukaryotic translation elongation factor 1 alpha 1)
- POLDIP3 (DNA polymerase delta interacting protein 3)
- MYL6 (myosin light chain 6)
- HRG (histidine rich glycoprotein)
- DCD (dermcidin)
- RFC4 (replication factor C subunit 4)
- MATR3 (matrin 3)
- MITF (melanocyte inducing transcription factor)
- KPNA1 (karyopherin subunit alpha 1)
- PRDX1 (peroxiredoxin 1)
- DHX15 (DEAH-box helicase 15)
- CALML5 (calmodulin like 5)
- LMNA (lamin A/C)
- HNRNPF (heterogeneous nuclear ribonucleoprotein F)
- CPSF2 (cleavage and polyadenylation specific factor 2)
- EXOSC10 (exosome component 10)
- PBRM1 (polybromo 1)
- DDX39A (DExD-box helicase 39A)
- DDX5 (DEAD-box helicase 5)
- DSP (desmoplakin)
- CAD (carbamoyl-phosphate synthetase 2, aspartate transcarbamylase, and dihydroorotase)
- RPS8 (ribosomal protein S8)
- TMPO (thymopoietin)
- SSB (small RNA binding exonuclease protection factor La)
- MAD1L1 (mitotic arrest deficient 1 like 1)
- TUBB4B (tubulin beta 4B class IVb)
- PCBP1 (poly(rC) binding protein 1)
- ACTB (actin beta)
- CYP2W1 (cytochrome P450 family 2 subfamily W member 1)
- NKRF (NFKB repressing factor)
- GAR1 (GAR1 ribonucleoprotein)
- CPSF1 (cleavage and polyadenylation specific factor 1)
- ZBTB12 (zinc finger and BTB domain containing 12)
- MKI67 (marker of proliferation Ki-67)
- PCBP2 (poly(rC) binding protein 2)
- H4C1 (H4 clustered histone 1)
- WDR33 (WD repeat domain 33)
- BTBD10 (BTB domain containing 10)
- EXOSC2 (exosome component 2)
- SNU13 (small nuclear ribonucleoprotein 13)
- RPS3A (ribosomal protein S3A)
- UBQLN1 (ubiquilin 1)
- MT4 (metallothionein 4)
- HSPA1L (heat shock protein family A (Hsp70) member 1 like)
- CPSF3 (cleavage and polyadenylation specific factor 3)
- ECHDC1 (ethylmalonyl-CoA decarboxylase 1)
- KHDRBS1 (KH RNA binding domain containing, signal transduction associated 1)
- KCTD20 (potassium channel tetramerization domain containing 20)
- HSP90AB1 (heat shock protein 90 alpha family class B member 1)
- DPYSL2 (dihydropyrimidinase like 2)
- FIP1L1 (factor interacting with PAPOLA and CPSF1)
- SLTM (SAFB like transcription modulator)
- CDKN2AIP (CDKN2A interacting protein)
- RBBP4 (RB binding protein 4, chromatin remodeling factor)
- HNRNPK (heterogeneous nuclear ribonucleoprotein K)
- SNRPB2 (small nuclear ribonucleoprotein polypeptide B2)
- TRIM28 (tripartite motif containing 28)
- VEGFA (vascular endothelial growth factor A)
- RPS25 (ribosomal protein S25)
- WDR77 (WD repeat domain 77)
- YBX1 (Y-box binding protein 1)
- DNAJC11 (DnaJ heat shock protein family (Hsp40) member C11)
- RPS3 (ribosomal protein S3)
- RPL7 (ribosomal protein L7)
- EXOSC5 (exosome component 5)
- HSPA8 (heat shock protein family A (Hsp70) member 8)
- RAB37 (RAB37, member RAS oncogene family)
- CCAR2 (cell cycle and apoptosis regulator 2)
- XRN2 (5'-3' exoribonuclease 2)
- RPS18 (ribosomal protein S18)
